# X-linked intellectual disability, Stocco Dos Santos type

Organism: Homo sapiens
Source: Orphanet rare diseases and associated genes

X-linked intellectual disability, Stocco Dos Santos type is characterised by severe intellectual deficit with hyperactivity, language delay, congenital hip luxation, short stature, kyphosis and recurrent respiratory infections. Aggressive behaviour and frequent epileptic seizures may also be present. The syndrome has been described in four boys from the same family. Transmission is X-linked and is caused by mutations in the KIAA1202 gene, localised to the Xp11.2 region.

Associated genes (1):
- SHROOM4 (shroom family member 4): disease-causing germline mutation(s), PMID:16249884

Identifier: ORPHA:85288
Parent terms: is a Multiple congenital anomalies/dysmorphic syndrome-intellectual disability; is a Genetic multiple congenital anomalies/dysmorphic syndrome-intellectual disability
